Organism: Mus musculus
Source: miEAA, miRWalk GO mature

microRNAs (5):
mmu-miR-200a-3p mmu-miR-324-3p mmu-miR-758-3p mmu-miR-7b-5p mmu-miR-9-5p

microRNA set: GO0022009 central nervous system vasculogenesis
